Organism: Homo sapiens
Source: Harmonizome dataset GO Biological Process Annotations 2023
Set type: biological process
Association: gene-biological process associations from curated gene annotations
Measurement: association by literature curation

Genes (49):
ABCD1 ABCD2 ACER3 ACSBG1 ADGRG6 AMIGO1 ARHGEF10 B4GALT5 B4GALT6 BCAS1 CMTM8 CNTNAP1 CXCR4 DEGS1 EIF2B2 EIF2B4 EIF2B5 EPB41L3 GAL3ST1 GPC1 GPM6B HES5 HYCC1 KLK6 LGI4
MAL MAL2 MALL MARVELD1 MBL2 MPZ MYOC MYRF NF1 NFASC PARD3 PLLP PLP1 PMP22 SBF2 SCN2A SCN8A SIRT2 SKI SLC8A3 SOX10 TNFRSF21 TPPP ZNF24

Gene list: myelination
The process in which myelin sheaths are formed and maintained around neurons. Oligodendrocytes in the brain and spinal cord and Schwann cells in the peripheral nervous system wrap axons with compact layers of their plasma membrane. Adjacent myelin segments are separated by a non-myelinated stretch of axon called a node of Ranvier. (Gene Ontology, GO_0042552)
Link: http://amigo.geneontology.org/amigo/term/GO_0042552
